Polymorphonuclear neutrophil, Blood
Mus musculus, CellMarker 2.0

Cell Ontology: CL:0000096
Papers: Constitutive expression of macrophage-inflammatory protein 2 (MIP-2) mRNA in bone marrow gives rise to peripheral neutrophils with preformed MIP-2 protein. Journal of immunology (Baltimore, Md. : 1950) 2001 (PMID 11591793)
Tissue: Blood
Condition: normal

Marker genes (1):
- Gsr (glutathione reductase): reported as Gr-1; experiment (PMID 11591793)
